# fibrous histiocytoma

Organism: Homo sapiens
Source: Alliance of Genome Resources disease annotations
Evidence codes: IEP expression pattern

A benign tumor composed, wholly or in part, of cells with the morphologic characteristics of HISTIOCYTES and with various fibroblastic components. Fibrous histiocytomas can occur anywhere in the body. When they occur in the skin, they are called dermatofibromas or sclerosing hemangiomas. (From DeVita Jr et al., Cancer: Principles & Practice of Oncology, 5th ed, p1747)

Associated genes (1):
- MFHAS1 (multifunctional ROCO family signaling regulator 1): marker, IEP PMID:9973190

Further genes annotated to more specific terms (1):
- MTAP (methylthioadenosine phosphorylase)

Identifier: DOID:4415
Synonyms: Benign Fibrous Histiocytomas; Cutaneous Histiocytoma; Cutaneous Histiocytomas; Dermatofibroma; Dermatofibromas; Fibrous Histiocytomas
Parent terms: is a histiocytoma
Child terms with annotated genes: diaphyseal medullary stenosis with malignant fibrous histiocytoma (1)
